Organism: Homo sapiens
Source: Harmonizome dataset GeneRIF Biological Term Annotations
Set type: biological term
Association: gene-biological term associations from literature-supported statements describing functions of genes
Measurement: association by literature curation

Genes (17):
PAK2, FGF2, AKT1, VCAM1, PAK1, ARHGEF7, SYK, FES, HGF, ARHGEF25, PARVB, INPPL1, CLTC, ITGA4, LIMK1, P2RY2, WASF2

Gene list: lamellipodium
A thin sheetlike process extended by the leading edge of a crawling fibroblast; contains a dense meshwork of actin filaments. (Gene Ontology, GO_0030027)
